GO term: mitotic recombination-dependent replication fork processing
Species: Rattus norvegicus
Database: Gene Ontology annotations
Description: Replication fork processing that includes recombination between DNA near the arrested fork and homologous sequences. Proteins involved in homologous recombination are required for replication restart.
Identifier: GO:1990426
Synonyms: homologous recombination-dependent replication fork processing; mitotic recombination involved in collapsed replication fork processing; mitotic recombination involved in recovery from replication fork arrest; mitotic recombination involved in recovery from replication fork stalling
Parent terms: is a replication fork processing; is a mitotic DNA replication maintenance of fidelity
Aspect: biological process
Evidence codes: IEA electronic annotation; ISO sequence orthology

Genes annotated directly (2):
- Brca2 (BRCA2, DNA repair associated): involved in, ISO
- Rad51 (RAD51 recombinase): involved in, IEA
